Organism: Gallus gallus
Source: Gene Ontology annotations
Aspect: cellular component
Evidence codes: IBA biological aspect of ancestor; IEA electronic annotation

Genes annotated directly (4):
- CEP164 (centrosomal protein 164): part of, IBA; IEA
- CEP83 (centrosomal protein 83): part of, IBA; IEA
- CEP89 (centrosomal protein 89): part of, IBA; IEA
- NIN (ninein): part of, IBA

Genes annotated directly: part of, IEA (4):
CENPF, DZIP1, FBF1, SCLT1

GO term: ciliary transition fiber
A nine-bladed, propeller-like protein complex that links the distal end of the basal body and the cilium to the plasma membrane. Functions in protein sorting and gating (i.e. active and passive transport of proteins in and out of the cilium).
Identifier: GO:0097539
Synonyms: cilial transition fiber; cilial transition fibre; ciliary transition fibre; cilium transition fiber; cilium transition fibre
Parent terms: is a intracellular protein-containing complex; part of cilium
